# CPSF1

Organism: Homo sapiens
Source: miEAA, NPInter precursor

microRNAs (3):
hsa-mir-6838, hsa-mir-107, hsa-mir-30c-1
